hsa-miR-7976
Homo sapiens, DIANA-TarBase v9

Targets supported by HITS-CLIP (3):
- JARID2 (jumonji and AT-rich interaction domain containing 2)
- PPP3CB (protein phosphatase 3 catalytic subunit beta)
- USP34 (ubiquitin specific peptidase 34)

Targets supported by PAR-CLIP (5):
CFAP263, CTDSPL2, DLGAP1, MYH6, RPRD1A
